regulation of developmental process
Canis lupus familiaris, Gene Ontology annotations

Any process that modulates the frequency, rate or extent of development, the biological process whose specific outcome is the progression of a multicellular organism over time from an initial condition (e.g. a zygote, or a young adult) to a later condition (e.g. a multicellular animal or an aged adult).

Identifier: GO:0050793
Parent terms: is a regulation of biological process
Regulates: regulates developmental process
Child terms with annotated genes: regulation of cell fate commitment (15); regulation of anatomical structure morphogenesis (364); regulation of development, heterochronic (1); regulation of cell differentiation (676); regulation of epidermis development (35); regulation of muscle organ development (16); regulation of developmental growth (91); regulation of hair follicle maturation (4); regulation of dendrite development (38); negative regulation of developmental process (351); positive regulation of developmental process (571); regulation of dendritic spine development (14); regulation of neural retina development (3); regulation of dermatome development (3); regulation of neuron projection regeneration (8); regulation of synapse maturation (15); regulation of kidney development (15); regulation of bone trabecula formation (1); regulation of cardiac chamber formation (1); regulation of muscle tissue development (15); regulation of adipose tissue development (9); regulation of cardiac ventricle development (1); regulation of lung alveolus development (1); regulation of apoptotic process involved in development (3); regulation of gonad development (5); regulation of multicellular organismal development (616); regulation of stem cell population maintenance (9); regulation of blood microparticle formation (2); regulation of ovarian follicle development (1); regulation of mesoderm development (1); regulation of anterior head development (1)
Aspect: biological process
Further genes annotated only to more specific terms: 1081
Evidence codes: IEA electronic annotation

Genes annotated directly: involved in, IEA (18):
ACVR1 ADGRV1 CCN3 CSF2 DLL4 FGF3 FMR1 GRN HIF1AN KIT LMO4 NF1 NOTCH1 NOTCH2 NOTCH3 SHH SIRT1 TNF
